BLZF1
Homo sapiens, miEAA, NPInter mature

microRNAs (55):
hsa-miR-101-3p, hsa-miR-103a-2-5p, hsa-miR-106a-3p, hsa-miR-106b-3p, hsa-miR-107, hsa-miR-1184, hsa-miR-1208, hsa-miR-1255a, hsa-miR-1255b-5p, hsa-miR-1301-3p, hsa-miR-135a-3p, hsa-miR-135b-3p, hsa-miR-148b-3p, hsa-miR-154-3p, hsa-miR-15a-3p, hsa-miR-15b-3p, hsa-miR-16-1-3p, hsa-miR-16-2-3p, hsa-miR-17-3p, hsa-miR-195-3p, hsa-miR-203a-3p, hsa-miR-25-3p, hsa-miR-3120-3p, hsa-miR-3145-3p, hsa-miR-3162-5p,
hsa-miR-3168, hsa-miR-32-3p, hsa-miR-323b-3p, hsa-miR-325, hsa-miR-335-3p, hsa-miR-338-3p, hsa-miR-34a-3p, hsa-miR-34c-3p, hsa-miR-363-3p, hsa-miR-367-3p, hsa-miR-424-3p, hsa-miR-4276, hsa-miR-4277, hsa-miR-4280, hsa-miR-448, hsa-miR-449a, hsa-miR-449b-3p, hsa-miR-488-3p, hsa-miR-497-3p, hsa-miR-545-3p, hsa-miR-548m, hsa-miR-561-3p, hsa-miR-607, hsa-miR-628-3p, hsa-miR-629-3p,
hsa-miR-92a-1-5p, hsa-miR-92b-3p, hsa-miR-93-3p, hsa-miR-941, hsa-miR-943
